Organism: Xenopus tropicalis
Source: Alliance of Genome Resources disease annotations
Evidence codes: IEA electronic annotation

Associated genes (130):
- optn (optineurin): implicated via orthology, IEA based on OPTN (Hsa)
- stmn2 (stathmin 2): implicated via orthology, IEA based on Stmn2 (Mmu)
- nr1d1 (nuclear receptor subfamily 1 group D member 1): implicated via orthology, IEA based on Eip75B (Dme)
- c1h9orf72 (chromosome 1 C9orf72 homolog): implicated via orthology, IEA based on alfa-1 (Cel), zgc:100846 (Dre)
- nr1d2 (nuclear receptor subfamily 1 group D member 2): implicated via orthology, IEA based on Eip75B (Dme)
- mstn (myostatin, gene 1): implicated via orthology, IEA based on Mstn (Rno)
- kif1b (kinesin family member 1B): marker via orthology, IEA based on Kif1b (Rno)
- tfam (transcription factor A, mitochondrial): implicated via orthology, IEA based on TFAM (Hsa)
- ppargc1a (PPARG coactivator 1 alpha): marker via orthology, IEA based on PPARGC1A (Hsa)
- c5ar1 (complement C5a receptor 1): implicated via orthology, IEA based on C5ar1 (Rno)
- bcl2l1 (BCL2 like 1): implicated via orthology, IEA based on Bcl2l1 (Rno)
- sqstm1 (sequestosome 1): implicated via orthology, IEA based on sqst-1 (Cel), sqstm1 (Dre)
- LOC100494846 (probable cation-transporting ATPase 13A5): implicated via orthology, IEA based on YPK9 (Sce)
- LOC116406486 (probable cation-transporting ATPase 13A4): implicated via orthology, IEA based on YPK9 (Sce)
- ptprz1 (protein tyrosine phosphatase, receptor type Z1): marker via orthology, IEA based on Ptprz1 (Rno)
- dll3 (delta like canonical Notch ligand 3): implicated via orthology, IEA based on Delta (Dme)
- hmgb1 (high mobility group box 1): implicated via orthology, IEA based on HMGB1 (Hsa)
- vcp (valosin containing protein): implicated via orthology, IEA based on TER94 (Dme), cdc-48.1 (Cel)
- LOC100492966 (A.superbus venom factor 1): marker via orthology, IEA based on C3 (Rno)
- chmp2b (charged multivesicular body protein 2B): implicated via orthology, IEA based on CHMP2B (Hsa)
- vdr (vitamin D receptor): implicated via orthology, IEA based on VDR (Hsa)
- lrrk2 (leucine-rich repeat kinase 2): marker via orthology, IEA based on LRRK2 (Hsa)
- mstn.2 (myostatin, gene 2): implicated via orthology, IEA based on Mstn (Rno)
- atp13a4 (ATPase type 13A4): implicated via orthology, IEA based on YPK9 (Sce)
- LOC100497914 (complement C3): marker via orthology, IEA based on C3 (Rno)
- XB5953084 (provisional ortholog of kinesin family member 20A): implicated via orthology, IEA based on SMY1 (Sce)
- nrg1 (neuregulin 1): implicated via orthology, IEA based on NRG1 (Hsa)
- nefl (neurofilament light chain): implicated via orthology, IEA based on NEFL (Hsa) | marker via orthology, IEA based on NEFL (Hsa)
- rara (retinoic acid receptor alpha): marker via orthology, IEA based on Rara (Rno)
- igf1r (insulin like growth factor 1 receptor): marker via orthology, IEA based on Igf1r (Rno)
- dpp6 (dipeptidyl-peptidase 6): implicated via orthology, IEA based on DPP6 (Hsa)
- serpinf1 (serpin peptidase inhibitor, clade F (alpha-2 antiplasmin, pigment epithelium derived factor), member 1): marker via orthology, IEA based on SERPINF1 (Hsa)
- nfe2l2 (NFE2 like bZIP transcription factor 2): marker via orthology, IEA based on NFE2L2 (Hsa)
- hnrnpa1 (heterogeneous nuclear ribonucleoprotein A1): implicated via orthology, IEA based on HNRNPA1 (Hsa)
- mtrex (Mtr4 exosome RNA helicase): marker via orthology, IEA based on MTREX (Hsa)
- als2cl (ALS2 C-terminal like): implicated via orthology, IEA based on Als2 (Dme)
- slc11a2 (solute carrier family 11 member 2): implicated via orthology, IEA based on SLC11A2 (Hsa)
- slc1a2 (solute carrier family 1 member 2): marker via orthology, IEA based on SLC1A2 (Hsa)
- chchd10 (coiled-coil-helix-coiled-coil-helix domain containing 10): implicated via orthology, IEA based on chchd10 (Dre)
- kcnj10 (potassium inwardly rectifying channel subfamily J member 10): marker via orthology, IEA based on Kcnj10 (Rno)
- bptf (bromodomain PHD finger transcription factor): marker via orthology, IEA based on BPTF (Hsa)
- LOC108644502 (synaptotagmin-13-like): marker via orthology, IEA based on SYT13 (Hsa)
- aox1 (aldehyde oxidase 1): implicated via orthology, IEA based on AOX1 (Hsa)
- LOC100488960 (metallothionein): marker via orthology, IEA based on MT3 (Hsa)
- keap1 (kelch like ECH associated protein 1): marker via orthology, IEA based on KEAP1 (Hsa)
- mthfr (methylenetetrahydrofolate reductase (NAD(P)H)): implicated via orthology, IEA based on MTHFR (Hsa)
- aox3 (aldehyde oxidase 3): implicated via orthology, IEA based on AOX1 (Hsa)
- vapa (VAMP associated protein A): implicated via orthology, IEA based on Vap33 (Dme), vpr-1 (Cel)
- atp13a5l (ATPase type 13A5 like gene 1): implicated via orthology, IEA based on YPK9 (Sce)
- psmc5 (proteasome 26S subunit, ATPase 5): implicated via orthology, IEA based on RPT6 (Sce)
- dll1 (delta-like 1): implicated via orthology, IEA based on Delta (Dme)
- got1 (glutamic-oxaloacetic transaminase 1): implicated via orthology, IEA based on GOT1 (Hsa)
- grn (granulin): implicated via orthology, IEA based on GRN (Hsa) | marker via orthology, IEA based on GRN (Hsa)
- rapgef2 (Rap guanine nucleotide exchange factor 2): implicated via orthology, IEA based on RAPGEF2 (Hsa)
- gsk3b (glycogen synthase kinase 3 beta): implicated via orthology, IEA based on GSK3B (Hsa)
- ss18l1 (synovial sarcoma translocation gene on chromosome 18-like 1): implicated via orthology, IEA based on SS18L1 (Hsa)
- taf15 (TATA-box binding protein associated factor 15): implicated via orthology, IEA based on TAF15 (Hsa), caz (Dme)
- ptgs2 (prostaglandin-endoperoxide synthase 2): marker via orthology, IEA based on PTGS2 (Hsa)
- LOC100492134 (complement C3): marker via orthology, IEA based on C3 (Rno)
- ccs (copper chaperone for superoxide dismutase): implicated via orthology, IEA based on CCS (Hsa), CCS1 (Sce)
- vegfa (vascular endothelial growth factor A): marker via orthology, IEA based on VEGFA (Hsa)
- fus (FUS RNA binding protein): implicated via orthology, IEA based on FUS (Hsa), caz (Dme)
- jag2 (jagged 2): implicated via orthology, IEA based on Ser (Dme)
- LOC100487834 (aquaporin-4): marker via orthology, IEA based on Aqp4 (Rno)
- LOC100491968 (complement C3): marker via orthology, IEA based on C3 (Rno)
- adarb1 (adenosine deaminase, RNA-specific, B1): implicated via orthology, IEA based on Adarb1 (Mmu) | marker via orthology, IEA based on ADARB1 (Hsa)
- c3 (complement C3): marker via orthology, IEA based on C3 (Rno)
- pfn4 (profilin family member 4): implicated via orthology, IEA based on PFY1 (Sce)
- igf2r (insulin like growth factor 2 receptor): marker via orthology, IEA based on Igf2r (Rno)
- unc13a (unc-13 homolog A): implicated via orthology, IEA based on UNC13A (Hsa)
- mmp9.2 (matrix metallopeptidase 9 gene 2): marker via orthology, IEA based on MMP9 (Hsa)
- tial1 (TIA1 cytotoxic granule-associated RNA binding protein-like 1): implicated via orthology, IEA based on PUB1 (Sce)
- sod1 (superoxide dismutase 1): marker via orthology, IEA based on SOD1 (Hsa) | implicated via orthology, IEA based on SOD1 (Hsa), SOD1 (Sce), Sod1 (Dme), sod-1 (Cel), sod1 (Dre)
- mmp1 (matrix metallopeptidase 1): marker via orthology, IEA based on MMP1 (Hsa)
- vegfb (vascular endothelial growth factor B): marker via orthology, IEA based on VEGFA (Hsa)
- ccno (cyclin O): implicated via orthology, IEA based on CLN3 (Sce)
- als2 (ALS2, alsin Rho guanine nucleotide exchange factor): implicated via orthology, IEA based on ALS2 (Hsa); IEA based on Als2 (Dme)
- itpr2 (inositol 1,4,5-trisphosphate receptor, type 2): implicated via orthology, IEA based on ITPR2 (Hsa)
- mmp2 (matrix metallopeptidase 2): marker via orthology, IEA based on MMP2 (Hsa)
- nefh (neurofilament heavy chain): implicated via orthology, IEA based on NEFH (Hsa)
- kif5a (kinesin family member 5A): implicated via orthology, IEA based on KIF5A (Hsa)
- eif2ak2 (eukaryotic translation initiation factor 2 alpha kinase 2): marker via orthology, IEA based on EIF2AK2 (Hsa)
- XB5802829 (amphinase-4-like): implicated via orthology, IEA based on ANG (Hsa)
- LOC100497762 (complement C3): marker via orthology, IEA based on C3 (Rno)
- sarm1 (sterile alpha and TIR motif containing 1): implicated via orthology, IEA based on tir-1 (Cel)
- atxn2 (ataxin 2): implicated via orthology, IEA based on ATXN2 (Hsa)
- kdr (kinase insert domain receptor): marker via orthology, IEA based on KDR (Hsa)
- jag1 (jagged 1): implicated via orthology, IEA based on Ser (Dme)
- syt13 (synaptotagmin 13): marker via orthology, IEA based on SYT13 (Hsa)
- mt3 (metallothionein-like): marker via orthology, IEA based on MT3 (Hsa)
- atp13a5 (ATPase type 13A5): implicated via orthology, IEA based on YPK9 (Sce)
- gsk3a (glycogen synthase kinase 3 alpha): implicated via orthology, IEA based on GSK3A (Hsa)
- atp13a2 (ATPase cation transporting 13A2): implicated via orthology, IEA based on YPK9 (Sce), atp13a2 (Dre)
- itih4 (inter-alpha-trypsin inhibitor heavy chain family member 4): marker via orthology, IEA based on ITIH4 (Hsa); IEA based on Itih4 (Rno)
- LOC100496615 (sialic acid-binding lectin): implicated via orthology, IEA based on ANG (Hsa)
- pkr3 (double-stranded RNA activated protein kinase 3): marker via orthology, IEA based on EIF2AK2 (Hsa)
- LOC108646250 (complement C3): marker via orthology, IEA based on C3 (Rno)
- vapb (VAMP (vesicle-associated membrane protein)-associated protein B and C): implicated via orthology, IEA based on VAPB (Hsa), Vap33 (Dme), vpr-1 (Cel)
- LOC101734099 (complement C3): marker via orthology, IEA based on C3 (Rno)
- aox2 (aldehyde oxidase 2): implicated via orthology, IEA based on AOX1 (Hsa)
- znf106 (zinc finger protein 106): implicated via orthology, IEA based on Zfp106 (Mmu)
- gdnf (glial cell derived neurotrophic factor): marker via orthology, IEA based on GDNF (Hsa)
- sptlc1 (serine palmitoyltransferase, long chain base subunit 1): implicated via orthology, IEA based on LCB1 (Sce)
- kif20a (kinesin family member 20A): implicated via orthology, IEA based on SMY1 (Sce)
- nefm (neurofilament medium chain): implicated via orthology, IEA based on Nefm (Rno)
- map4 (microtubule associated protein 4): implicated via orthology, IEA based on ptl-1 (Cel)
- golt1b (golgi transport 1B): implicated via orthology, IEA based on CG32576 (Dme)
- mapt (microtubule associated protein tau): implicated via orthology, IEA based on ptl-1 (Cel)
- dll4 (delta-like 4): implicated via orthology, IEA based on Delta (Dme)
- ptgds (prostaglandin D2 synthase): marker via orthology, IEA based on Lcn2 (Rno)
- apoe (apolipoprotein E): implicated via orthology, IEA based on APOE (Hsa)
- pfn1 (profilin 1): implicated via orthology, IEA based on PFN1 (Hsa), chic (Dme)
- ewsr1 (EWS RNA binding protein 1): implicated via orthology, IEA based on caz (Dme)
- tardbp (TAR DNA binding protein): implicated via orthology, IEA based on TARDBP (Hsa), TBPH (Dme), tardbpb (Dre), tdp-1 (Cel) | marker via orthology, IEA based on TARDBP (Hsa)
- pon2 (paraoxonase 2): implicated via orthology, IEA based on PON2 (Hsa), PON3 (Hsa)
- ccr2 (chemokine (C-C motif) receptor 2): marker via orthology, IEA based on CCR2 (Hsa)
- atp13a3 (ATPase type 13A3): implicated via orthology, IEA based on YPK9 (Sce)
- epg5 (ectopic P-granules autophagy protein 5 homolog): implicated via orthology, IEA based on Epg5 (Mmu)
- pkr2 (double-stranded RNA activated protein kinase 2): marker via orthology, IEA based on EIF2AK2 (Hsa)
- tia1 (TIA1 cytotoxic granule-associated RNA binding protein): implicated via orthology, IEA based on PUB1 (Sce)
- ubqln1 (ubiquilin 1): implicated via orthology, IEA based on UBQLN2 (Hsa), Ubqn (Dme), ubql-1 (Cel)
- atp13al (ATPase type 13A like): implicated via orthology, IEA based on YPK9 (Sce)
- ubqln4 (ubiquilin 4): implicated via orthology, IEA based on Ubqn (Dme), ubql-1 (Cel)
- aqp4 (aquaporin 4): marker via orthology, IEA based on Aqp4 (Rno)
- txnrd1 (thioredoxin reductase 1): implicated via orthology, IEA based on TXNRD1 (Hsa)
- hnrnpa2b1 (heterogeneous nuclear ribonucleoprotein A2/B1): implicated via orthology, IEA based on HNRNPA2B1 (Hsa)
- dctn1 (dynactin subunit 1): implicated via orthology, IEA based on DCTN1-p150 (Dme), Dred (Dme)
- hdac4 (histone deacetylase 4): marker via orthology, IEA based on HDAC4 (Hsa)
- epo (erythropoietin): marker via orthology, IEA based on EPO (Hsa)
- psmc4 (proteasome 26S subunit, ATPase 4): implicated via orthology, IEA based on Psmc4 (Mmu)

Further genes annotated to more specific terms (45):
anxa11 anxa4 anxa7 atxn2l chchd2 chmp2a erbb4 fig4 gsto1 gsto2 hnrnpab hnrnpd LOC100497157 LOC100498331 LOC105946888 LOC105946889 lrp12 matr3 msi1 msi2 nek1 nek8 nek9 pcdha5 pcdha6
pcdha8 prph setx sigmar1 sncg sod2 spg11 tbk1 trpm7 tuba1al tuba1b tuba1c tuba1cl tuba1cl.3 tuba1l tuba4a tuba5 tuba8 tubal3 vps54

Disease: amyotrophic lateral sclerosis
A motor neuron disease that is characterized by muscle spasticity, rapidly progressive weakness due to muscle atrophy, difficulty in speaking, swallowing, and breathing.
Identifier: DOID:332
Synonyms: ALS; AMYOTROPHIC LATERAL SCLEROSIS, TYPICAL; bulbar motor neuron disease; Charcot disease; Gehrig's disease; Gehrig disease
Parent terms: is a spinal cord disease; is a MOTOR NEURON ATROPHY; is a TDP-43 Proteinopathies
Child terms with annotated genes: amyotrophic lateral sclerosis type 8 (2); amyotrophic lateral sclerosis type 1 (9); amyotrophic lateral sclerosis type 6 (6); amyotrophic lateral sclerosis type 9 (3); amyotrophic lateral sclerosis type 10 (3); amyotrophic lateral sclerosis type 11 (1); amyotrophic lateral sclerosis type 12 (1); amyotrophic lateral sclerosis type 13 (2); amyotrophic lateral sclerosis type 15 (2); amyotrophic lateral sclerosis type 16 (1); amyotrophic lateral sclerosis type 18 (2); amyotrophic lateral sclerosis type 19 (1); amyotrophic lateral sclerosis type 20 (5); amyotrophic lateral sclerosis type 21 (1); amyotrophic lateral sclerosis type 22 (11); amyotrophic lateral sclerosis type 23 (3); sporadic amyotrophic lateral sclerosis (5); amyotrophic lateral sclerosis type 24 (3); amyotrophic lateral sclerosis type 25 (1); amyotrophic lateral sclerosis type 26 (1); amyotrophic lateral sclerosis type 28 (1); amyotrophic lateral sclerosis-parkinsonism/dementia complex 1 (1); Juvenile Amyotrophic Lateral Sclerosis (5); Frontotemporal Dementia and/or Amyotrophic Lateral Sclerosis (8)
